microvillus membrane
Homo sapiens, Gene Ontology annotations

The portion of the plasma membrane surrounding a microvillus.

Identifier: GO:0031528
Parent terms: is a cell projection membrane; part of microvillus
Aspect: cellular component
Evidence codes: IBA biological aspect of ancestor; IDA direct assay; IEA electronic annotation; ISS sequence or structural similarity; TAS traceable author statement

Genes annotated directly (15):
- SLC7A5 (solute carrier family 7 member 5): located in, IDA (part of placenta) PMID:26050671
- SLC38A4 (solute carrier family 38 member 4): located in, IDA PMID:19015196; IEA
- AMN1 (antagonist of mitotic exit network 1 homolog): is active in, IEA
- ITGB3 (integrin subunit beta 3): located in, IDA (existence overlaps mitotic cell cycle) PMID:25063885
- AMN (amnion associated transmembrane protein): is active in, IDA PMID:14576052 | located in, IDA PMID:14576052
- PDPN (podoplanin): located in, IDA PMID:17046996; IEA
- SLC6A6 (solute carrier family 6 member 6): located in, IDA (part of syncytiotrophoblast) PMID:15166008
- ITGAV (integrin subunit alpha V): located in, IDA (existence overlaps mitotic cell cycle) PMID:25063885
- PODXL (podocalyxin like): is active in, IBA | located in, ISS
- CUBN (cubilin): is active in, IDA PMID:14576052; IEA | located in, IDA PMID:14576052
- CDHR2 (cadherin related family member 2): located in, IDA PMID:12117771; IDA PMID:24725409; IEA
- NHERF1 (NHERF family PDZ scaffold protein 1): located in, ISS
- CDHR5 (cadherin related family member 5): located in, IDA PMID:24725409; IEA
- SYTL1 (synaptotagmin like 1): located in, TAS
- SLC7A8 (solute carrier family 7 member 8): located in, IDA (part of placenta) PMID:26050671

Genes annotated directly: located in, IEA (19):
CA9, CD24, CEACAM1, CEACAM20, CTNNB1, DPEP1, EZR, FCRL3, IZUMO1R, MSN, MTTP, MUC20, PDZK1, PROM1, PROM2, PTPRH, S100P, SLC26A2, SLC7A11
